Gene set: r7 part of dorsal parvicellular reticular formation
Species: Mus musculus
Database: Enrichr library Allen Brain Atlas
Set type: genes expressed above or below the brain average in a brain structure
Resource: http://www.brain-map.org/

Up-regulated or higher (301):
2510039O18Rik, Aanat, Acad9, Acbd3, Adam32, Adam9, Adamts14, Adgre1, Aen, Agap1, Alkbh4, Alms1, Als2cl, Angptl2, Angptl6, Ankrd28, Ankrd55, Anxa2, Aph1a, Arhgef37, Arid3a, Arl9, Asb12, Asb14, Aspg,
Aste1, Atad2b, Atg14, Atic, Atp1b4, Atp4a, Atp5mf, Avl9, Bbox1, Bcl6b, Bicdl1, Blmh, Bphl, Bpifb6, Btbd16, Btnl9, C2ORF43, C4ORF50, C5ORF28, C8ORF59, C8ORF74, Cables2, Cavin1, Ccl1, Cd151,
Cdk2ap1, Cep164, Cln8, Col14a1, Comtd1, Copg2, Coq3, Creb3l2, Cxcl16, Cyp7a1, Dcaf15, Dcun1d4, Dgcr2, Dipk1a, Dmbx1, Dmxl1, Dnmt3a, Drc2, Dscc1, Dtd1, Eaf1, Eef1e1, Eif3f, Eif4b, Eif5,
Elovl6, Ephb2, Eppk1, Etv3, Exosc1, Fam111a, Farsb, Fastkd1, Fdx1, Fgf20, Flt1, Flt4, Foxd2, Fsip2, Fuca2, G0s2, Gadd45gip1, Galnt12, Galr2, Gfus, Ghrh, Ghsr, Gimap1-gimap5, Gja3, Glb1l3,
Glra4, Gmpr, Gnat3, Gne, Golt1b, Gpr143, Gpr157, Gpr63, Gpx5, Gsdmd, Gsdme, Gstm3, Gtf3a, Gtf3c6, Hectd3, Hjurp, Hmgxb3, Hmx1, Hoxa2, Hoxb2, Hoxc11, Hoxc4, Ido1, Il1rl2, Ing1,
Itpr2, Kank1, Kazald1, Kcna10, Kcna7, Kcnj1, Kcnj13, Kdm5d, KIAA0430, Mpp1, Klf1, Klhdc7a, Klhl24, Lats1, Nrl, Lin54, Lipe, Lpin1, Lrsam1, Lsp1, Lysmd1, Lyzl6, Mbnl1, Mc4r, Mcc,
Mfsd1, Mmd2, Mmrn2, Mrap2, Mre11a, Mreg, Mrgprf, Mrm3, Mrpl10, Mrpl19, Mrpl9, Msgn1, Msh2, Msx2, Mthfsd, Mto1, Mtor, Nap1l4, Nccrp1, Nek3, Nfyc, Nherf2, Nkrf, Nod1, Nr2c2ap,
Nt5c1b, Nynrin, Ociad1, Odf1, Or13a1, Or13g1, Or51s1, Osbpl1a, Pam16, Parp16, Pax2, Pax7, Pax8, Pcyt1b, Pigb, Pigq, Pigx, Pigz, PIH1D3, Pikfyve, Pkp1, Plcb3, Plekhn1, Plxdc1, Pms1,
Pnkd, Pnpla6, Pnpo, Pofut2, Prelid3a, Prkar2a, Prrx2, Pstk, Ptcd2, Pth1r, Ptprm, Qrsl1, Qtrt2, Rab32, Rbm11, Rbms1, Rdx, Rfk, Rgs10, Ric3, Rnd2, Rnf168, Rpap1, Rrm1, Rtn2,
Rwdd2a, Scamp3, Scarb1, Scgb3a1, Sdr39u1, Sfmbt1, Sfxn5, Shroom2, Sit1, Slc11a2, SLC22A24, Slc25a25, Slc25a40, Slc34a2, Slc4a8, Slc6a16, Slc9d1, Slco1c1, Smu1, Snapc5, Snx19, Sox11, Spast, Srprb, Steap4,
Stk31, Stox1, Surf2, T, Tacr2, Taf5, TAS2R60, Tcirg1, Tcp11l1, Tdrd1, Thoc7, Thtpa, Tigd4, Timm17a, Tirap, Tlk2, Tlr5, Tmem39a, Tmem80, Trarg1, Trim7, Trim72, Trpv6, Tsc22d4, Ttbk2,
Ttc9c, Tyms, Tyw2, Ube2n, Ube2r2, Ublcp1, Ubxn8, Ufsp2, Urb2, Usp8, Veph1, Vip, Vwa2, Wnt2b, Wnt4, Zbtb1, Zbtb40, Zfp1, Zfp326, Zfp618, Zfp654, Zmpste24, ZNF444, ZNF519, ZNF804B,
Znhit1

Down-regulated or lower (300):
A3galt2, Acad10, Adnp2, Adpgk, Agbl5, Agxt, Alas1, Aldh18a1, Aldh3a2, Alkbh1, Alkbh7, Ang, Anpep, Ap4m1, Apip, Apof, Apold1, Araf, Arhgef26, Armc5, Arsk, As3mt, Aspn, Atg13, Atpsckmt,
Aup1, Btg2, C14ORF79, C17ORF67, C1ORF189, C1ORF54, C1QTNF9B, C5ORF30, C8ORF76, Cabp5, Capg, Ccl25, Ccn5, Ccnb1, Ccng1, Ccnyl1, Cd300e, Cdca3, Cdhr2, Ces4a, Cfb, Cfi, Chac2, Chsy1, Cldn18,
Cldn6, Cldn8, Cpne2, Cpxm2, Crip1, Cstf3, Cul2, Cwf19l1, Cxcl12, Cxcr1, Cybb, Cyyr1, Dapk2, Dcaf12, Dctpp1, Dgkg, Dhrs7c, Dnajc4, Dnase1l3, Dolk, Ect2, Eef1g, Egfl7, Eif4ebp1, Eif4ebp2,
Elmo3, Emp3, Enox1, Epor, Exoc6, Ext2, FAHD2B, Fam180a, Fam20b, Fancb, Fap, Fermt1, Fgd6, Fmo1, Fndc8, Fos, Foxh1, Frmpd2, Fxyd1, Gfpt2, Gnpat, Gpr146, Gpr20, Gpr26, Gprasp3,
Gsg1, Hacl2, Hk3, Hmgcs2, Hsd17b4, Hyal1, Icos, Ido2, Ier3ip1, Ifit1bl2, Ift38, Igfbp1, Il9r, Ilk, Inhbc, Inmt, Inpp1, Itm2b, Kcng3, Kcnu1, KIAA1598, Kif2c, KIF4A, Klhl31, Kmo,
Kmt5b, Kras, Krt15, Large2, Lefty2, Lix1, Llgl2, Lmo1, LOC730159, Lpo, Lrit1, Lrp4, Lrrc3b, Lrrc40, Lrrc42, Lrrk2, Lsr, Lyg1, Lyplal1, Lyrm2, Lysmd3, Lzic, Macroh2a1, Mageh1, Maml3,
Matn4, Mcfd2, Mcoln2, Med6, Mettl8, Mid1ip1, Mis12, Mmp12, Mmp8, Mmrn1, Mogat2, Mpg, Mrgprg, Mrps16, Myf6, Mylip, Myod1, Nadsyn1, Naga, Ndufb11, Necap2, Neil3, Nipal2, Nlrp2, Nox4,
Npm3, Nr2f1, Nupr1, Olah, Or52i2, Osbpl3, Osgep, Pard6g, Parp8, Pcdha7, Pck1, Pdx1, Peli1, Pi15, Pign, Pigyl, Plac1, Plb1, Plek2, Plekhf1, Plekhg6, Pm20d2, Pnliprp2, Polr3f, Ppp1r3a,
Pprc1, Prdm9, Prr14, Prrc1, Psmb8, Ptk2, Rad51c, Rars2, Rassf1, Rbpms, Rcc1, Rcn3, Rdh5, Retn, Rgr, Rhobtb2, Rnase13, Rnasek, Rnpc3, Rpe, Rpl11, Rpl27, Rtl6, Rtp2, Sap30bp,
Sardh, Scarf1, Sdccag8, Sec63, Sectm1b, Sell, Sergef, SERPINA1, Sesn2, Wbp4, Sgce, Shisa2, Shmt1, Slamf9, Slc15a2, Slc17a4, Gda, Slc25a35, Slc26a11, Slc34a3, Slc46a3, Slc4a1ap, Slc5a11, Slc6a19, Slc7a11,
Smad9, Smagp, Snai1, Spag8, Spam1, Spata2, Svbp, Sytl4, Tap2, TAS2R10, Tcea1, Tecpr1, Tent5b, Tex9, Tgfb1, Tmem119, Tmem168, Tmem237, Tom1, Tpsg1, Trappc9, Trp53rkb, Ttc8, Ttll6, Txndc2,
Ube2h, Ube2t, Ugt2a2, UGT2B7, Uhrf1, Upk3a, Utp23, Wdr5, Wipf1, Wls, Xpo1, Xrcc2, Xrcc4, Xylt2, Zbtb8a, Zbtb8b, Zcchc9, Zfp346, Zfp354a, Zfp551, Zfpl1, Zic2, Zkscan17, ZNF648, ZNF91
